regulation of ubiquitin-dependent protein catabolic process
Mus musculus, miEAA, miRPathDB GO Biological process mature

microRNAs (2):
mmu-miR-1960, mmu-miR-682
